# primary lysosome

Organism: Homo sapiens
Source: Harmonizome dataset GO Cellular Component Annotations 2015
Set type: cellular component

A lysosome before it has fused with a vesicle or vacuole. (Gene Ontology, GO_0005766)

Genes (8):
ANXA11, AZU1, MPO, OLFM4, SNAP23, STX3, STX7, STXBP2

Link: http://amigo.geneontology.org/amigo/term/GO:0005766
